# Lymphedema Praecox

Organism: Homo sapiens
Source: Harmonizome dataset DisGeNET Gene-Disease Associations
Set type: disease
Association: gene-disease associations curated from genetic association studies
Measurement: genetic association by data aggregation from genome-wide association and other genetic association studies

Genes (9):
- AKT1 (AKT serine/threonine kinase 1)
- FLT4 (fms related receptor tyrosine kinase 4)
- FOXC2 (forkhead box C2)
- GATA2 (GATA binding protein 2)
- GJA1 (gap junction protein alpha 1)
- GJC2 (gap junction protein gamma 2)
- LYVE1 (lymphatic vessel endothelial hyaluronan receptor 1)
- SOX18 (SRY-box transcription factor 18)
- VEGFD (vascular endothelial growth factor D)

Link: https://www.disgenet.org/browser/0/1/0/C0238261
